Organism: Homo sapiens
Source: ChEA3 tissue library, circulatory
Content: genes co-expressed with the factor in samples of this tissue

Co-expressed genes (300):
MEMO1P4, SFR1P2, OR10J4, CIAO2AP1, GMCL1P2, CTD-2542C24.3, AC231657.1, TEX101, ENSAP2, FOXB2, AP000949.1, RP11-115P21.1, RP11-316K19.3, DCAF4L2, RP11-632K21.7, XXBAC-B33L19.15, RP1-102G20.4, CTD-2015B23.2, MTATP6P19, PRAMENP, RP11-27M5.1, SIAE, MTCO1P42, EEF1E1-BLOC1S5, FDPSP4,
AC009274.6, TSEN15P2, CTD-3018O17.6, RP11-116K4.1, KCNIP1, KRT18P62, PTGER4P3, OR1F2P, HINT3, AC019070.1, RP11-15J10.9, ENPP7P6, RP11-345I18.4, RP11-193I22.2, RP11-497H16.8, RP11-472I20.6, OGFOD1P1, UBE2D3P2, CTC-398G3.6, EIF4A1P8, AC104651.3, RP11-479F13.1, HSPE1P27, RP11-328C8.2, KRT17P8,
RP11-403P17.5, SP8, AC005154.8, LLPHP2, RP11-767L7.1, RP11-728K20.1, RP11-177N22.2, RP11-211A18.2, SDCBPP2, ALG1L13P, AGRP, GCNT1P3, RP11-548K23.11, SSXP10, BNIP3P42, AC069368.3, ADCY8, RP11-1275J23.3, COX7A2P1, REC114, USP17L7, RP11-411B10.4, KIF25, H1-1, GHRL,
KNOP1P2, TPRKBP2, RP11-311P8.2, RP11-325E14.5, RPL23AP64, RP5-1041C10.3, H3C12, C1GALT1P2, RP11-162A12.3, TPMTP2, AP004289.2, C8orf74, SKP1P1, ALMS1P1, ARGFX, RPGRIP1, RP11-57B24.1, KLF7P1, RP11-552F3.12, CPNE4, CTD-2301A4.3, CRYBA1, BNIP3P40, RAD51AP1P1, RP11-100G15.12,
H4C9, RP11-167N24.3, GAPDHP42, RP11-667M19.9, BNIP3P25, H2AC8, SPDYE18, TRPM5, RP11-532F6.2, DBF4P1, CHRNB2, CTC-429P9.4, H1-3, MTX1LP, ARGFXP1, AC104057.1, RP11-2J18.1, GPR21, AC090505.5, RPL7AP10, TAS2R3, RP1-169K13.3, HS3ST4, KDF1, IKBKGP1,
ABHD14A-ACY1, DDX18P5, TMEM82, H4C6, H1-4, RP11-697E2.6, H2AC15, PNPLA5, RP11-472B18.1, POU3F3, CTD-2547E10.6, H2BC7, KLK7, MKI67P1, SERINC4, FRG2C, RP11-582E3.4, H3C13, TEX22, MFRP, SRMP2, AK3P3, SMIM22, SPAG17, RP11-561C5.4,
PTCH2, H1-5, RP11-618P17.4, CTD-2375G15.1, CATSPER3, RP11-397P13.7, UQCRBP1, RP11-566K11.2, ZFHX3, RP11-578O24.2, ZIC5, TPTE2P5, H4C11, H2AC21, RP11-101E5.7, SKOR2, HOXC12, ZBTB32, ABCC6P1, RP11-192M23.1, RP11-93O17.2, KB-1205A7.1, WFDC12, RP11-723O4.6, H2AC4,
RP11-460G11.2, AC027682.1, RP11-313P13.4, NKAIN1, MEIOB, RP11-355O1.7, PMS2P9, CAPN14, PLA2G10, H1-2, PNMA6B, HERC2P10, H4C16, EFR3B, H3C8, H2AC16, H2AC11, AF111168.1, RP11-792A8.3, RP11-454L9.2, PLA2G12AP1, CYP4A22, TTLL13, MCTP1, CTD-2192J16.24,
NLRP3P1, TMEM121B, DRC7, PHLPP1, ONECUT2, H2BC3, H4C5, MRM1, H2BC8, PPP1R36, CTB-52I2.4, ACTN3, LDHAP2, FEZF2, H2AC18, ANXA9, COMMD1, RP11-1074O12.1, PHB1P9, FREM3, ACP4, RP1-130H16.18, GAPDHP55, TTC41P, RPA4,
ATP5PD, CRHR2, ABC13-48559800H2.1, RPL7P52, RP11-298I3.5, AP000662.9, FAM86B2, RP11-82O19.2, ABHD17AP1, ABCC11, H2AC12, ITPRID1, H2BC17, H2AC7, RP4-814D15.1, C2CD4D, RSU1P2, SPATA24, AC003002.6, CKLF-CMTM1, H2AC17, ELOCP19, PEDS1-UBE2V1, RP4-682C21.2, H3C11,
H3C2, H3C3, APELA, CD79B, RPL23P2, RP11-506H20.2, CCDC134, RP11-43D4.2, RP11-152F13.13, HNRNPA1P59, NOP9, MTRNR2L6, C11orf71, AC009060.2, AC010970.2, H2BC15, GNL3L, TTLL4, H2AC6, NSFP1, L3MBTL2, H2BC18, FSTL4, ZNF815P, GTPBP6,
NME1-NME2, AC112229.1, RP1-95L4.4, MRPL58, SMG1P2, ZNF98, H2BC9, TEAD2, HRH4, TRPS1, DMBT1L1, H3C15, H3C14, RBM19, H2BC5, RP11-438J1.1, VENTX, GATB, WDR74, CTD-2207O23.12, NOX5, DDX19A, C5orf63, PPEF2, H4C4

Transcription factor: DBX1 (developing brain homeobox 1)
